microRNA set: regulation of membrane repolarization during ventricular cardiac muscle cell action potential (GO:1905024)
Species: Homo sapiens
Database: miEAA, GO Annotations mature

microRNAs (1):
- hsa-miR-133a-3p
